Transcription factor: SSRP1 (structure specific recognition protein 1) (part 2 of 4)
Species: Homo sapiens
Database: TFLink, small- and large-scale evidence

Targets, continued:
EIF1B, FAM50A, PSMB6, H3-5, HOXD8, SEC61A2, MALSU1, TEX14, LRRC17, MRPS28, STXBP3, DLG4, P2RX6, FZD5, LRIG2, ARHGAP29, SNTB1, SEC22C, SPAM1, ESPNL, CDC20B, LIAS, DCAF10, KRTAP4-12, DDA1,
PPP2R2A, TTC36, NSD1, SCAND1, FGFR1OP2, CHAMP1, TF, DLAT, PRIM1, DEXI, RCBTB2, STX16-NPEPL1, PCDHGC3, SPRYD7, SCIN, LAMB4, SUSD6, TTC17, ZFP36L2, PDCD10, SPRTN, POLR2A, ATP6V1G2, SELENBP1, IL32,
EIF4A2, ORC6, SLAMF9, C20orf141, WAC, TLE5, NUP88, CATSPER1, GPHRA, PI16, CYP19A1, AK4, IFI30, USP9X, CD83, UGT1A1, CFAP36, DHODH, CANT1, ABRAXAS1, RNASEH1, C9, SLC16A13, CALN1, DUSP8,
CHCHD2, DLL1, VPS26B, CEP164, NOL6, GZMM, ZBTB18, AFG3L2, CHCHD7, PRKD3, EPB41L3, MCC, FAM25C, CRIPT, REP15, VPS28, JMJD6, PDZD2, HELQ, RINT1, ABCB9, SNTG1, MICAL3, SETD4, SS18,
POLL, SIKE1, ARIH1, XXYLT1, TIAL1, VPS13C, SLC35F5, QSOX1, DGAT2, TFCP2, TRIM35, CHN1, SF3B2, TRIB3, PROSER2, HEXIM1, DVL1, COQ9, HDLBP, IL12A, KIFC2, IGLJ3, SLC7A5, TRAK1, GALNT14,
KDM7A, CYP20A1, SLCO1B3, LEMD1, CEP76, IMPACT, PGD, ASB2, ABCC4, NRDC, KCNJ15, BMPR1A, LRP4, ATPAF1, RRAS2, ZNF513, AHNAK2, TCEA2, PFKFB2, PRDM6, MTMR9, MYBBP1A, ATG5, NXNL2, ERAP2,
TMEM63A, PDK2, PPP1R15A, SERPINA1, MYO1E, UPRT, SLC7A7, MTCP1, NPTN, CACNA1H, QTMAN, YKT6, PTOV1, PRKCI, H2BC11, PRSS36, ECM2, EVI2A, XRN1, INKA2, ZC3H6, SLC7A11, SLC19A1, FILIP1L, AGPAT3,
SLC9B2, USP19, DMWD, PPRC1, ATP10D, MROH2A, ARHGEF12, PDZD7, LYST, TMEM38A, KARS1, MEX3C, EPS8, MTFR1L, YME1L1, TNK1, WDR64, LMOD1, TMEM179B, RHBDF2, STOML1, CLEC1A, TOP2A, UBALD2, INKA1,
IL21R, IQCF3, SUFU, CX3CL1, EPPK1, SLC26A3, MAP2K1, PPIL4, ENTPD6, FNDC4, TIFA, MLEC, SNX5, AS3MT, PRDM15, ENTHD1, RHOJ, GK, F7, BTF3L4, GPX1, BCAT1, THADA, LSM10, UBL5,
FAP, CAPN3, GSKIP, IGHMBP2, ATP6AP2, PELP1, XPO6, PRKAG1, PA2G4, ICAM4, CIB4, C9orf153, CYC1, RAB13, CLDN11, GABPB1, MARCHF6, DDAH1, HDGFL3, FSTL5, DOK6, SUMF1, NOL11, C17orf58, B3GLCT,
ZACN, TUBA4B, ZNF790, RSBN1L, RNGTT, MRM1, ABHD16B, TM7SF2, LRRC49, RRAGB, FBXO17, CGGBP1, PSG5, CDKL4, ARHGAP26, ZNF317, RGS14, SORBS1, RIPOR1, SUMO1, SNIP1, GON4L, MCM4, TEX15, PMS2,
NCEH1, NDEL1, CD44, MSANTD2, ASXL1, BORCS7, PKN1, NFKBIA, MLF1, ALG10, KIFBP, ISG20L2, DNAJC6, TERF2, KLHL7, DAB2, SPDL1, UGT1A8, SLC27A1, CCNA1, NAF1, FOXM1, SEMA4D, ERP27, RELA,
LDLR, POMZP3, C2CD3, TEX10, ABCG1, STK4, CPSF3, KLF16, CD72, TNFRSF11B, SPIN2B, RECQL, ATP23, GPBP1, RFC3, CDYL2, TSACC, PLIN2, ADGRG3, MRAP, THRA, KPNA2, TMTC3, DDX46, TRBV4-2,
ANKMY2, DCAF6, TRAV38-2DV8, ZHX1, LARP7, NCOA1, MINDY1, EQTN, ZNF197, SNAPC4, ANKZF1, KMT2D, FGF1, SKIDA1, TRA2B, TMEM238L, HBG2, TRAPPC11, SNX29, FXYD5, CMTM3, RLIG1, ARNT, VENTX, GALNS,
POLR3GL, DFFB, C9orf43, CDK2, EPHA1, RERE, RAB32, GIGYF2, CD248, LIPT2, ZC4H2, RPL7A, C10orf90, PIK3AP1, ZW10, CRAMP1, UBE2T, IFT80, SLC35G1, MAP3K8, SCLY, BNIP1, RHPN1, MCMBP, MGAT2,
ABHD13, TSNAX-DISC1, TNFAIP6, MESD, RWDD4, LMBR1, RNF5, TMEM182, ONECUT1, TSPAN14, MUTYH, GFAP, MIX23, CFAP53, SGPP1, ZSWIM1, BDH1, POLR1H, GLRX2, GOLPH3L, NBPF9, AP2M1, OR51J1, PDE3B, NPNT,
CCDC38, SLC6A13, NKRF, DGKI, MFN1, TATDN2, FAM222B, YES1, GBP1, VIP, CANX, ETNPPL, MRPL44, NCOR2, CCDC93, NBPF12, NNMT, XPNPEP1, GPBP1L1, PDE4A, CCDC59, PHC1, SLC25A19, HSH2D, NOXRED1,
METTL18, H2BC15, SELENOI, NEU1, ANP32A, HOXA4, NUP133, RFNG, ADGRE5, SGK2, EPHA10, MDC1, TM2D2, GIPC1, POLR2E, ERMAP, HEXIM2, KPNA7, AMN1, GSDMD, RNF44, RASSF1, CLDN12, COLEC11, NSMCE2,
BDH2, C9orf78, GRIA2, SNX16, HLCS, IGFBP1, UBAP2, FICD, UBE2Q2, EPOR, CEP350, C6orf47, POLE4, LPIN2, HAVCR2, POM121L2, AGAP1, LRRC46, KCNH5, PLK3, CMTM8, KATNAL1, MOGS, KSR1, ASCC2,
EID2B, PPP2CB, HELZ2, KLHDC10, DDRGK1, MACO1, CDK12, ROBO3, WDR77, PTGER4, SPC25, UFL1, RAB10, ANKFY1, PPM1L, RELN, TAF1D, SPINT3, SLC25A21, RTN2, HELLS, RSRC1, PITRM1, FASN, C12orf60,
DESI2, PLB1, HYCC2, AQP6, PRMT2IP, ENTREP3, RNH1, USP18, TXNDC16, IFT52, NFIB, CNOT6L, IQGAP2, ZMYM6, FFAR2, ADAM32, MON1A, HIF1AN, ZNF292, SFR1, TMEM81, NAA25, COX15, ABHD17B, ERC2,
TMEM158, TYW1, ALDH1L1, GFI1B, GPATCH11, KLHL27, SART3, CCDC47, C1RL, ZNF207, TMSB10, PDSS2, RWDD1, SUN1, IPO4, DQX1, ADGRG6, TOP2B, PHF12, TOMM20, GPT2, EXD1, GNB1L, RAB8B, IER5,
EIF5B, EEF1B2, FKBP5, AKIRIN2, RHOBTB2, ZNF653, TSPAN1, PFDN6, SERPINH1, TMEM14C, CYB5A, MPC1, KRTAP9-3, CXADR, LZTS2, SP100, EEFSEC, POLR2J, PIWIL2, MAST4, HAMP, FOXP1, ENPP3, MTMR3, PLEKHG6,
SDR39U1, PRDX6, LRRC8E, MFF, RAB33A, LASP1NB, MCCC2, STXBP5L, CELSR1, SPG7, ANG, PARL, TOMM40, TINF2, GCLC, COA6, ACSM3, MINDY4B, MAVS, USP47, MAPK3, AGPAT1, VWA3A, CDH9, CHRNE,
NTRK1, TSC2, BRD4, HPSE2, ITPR2, UBP1, NOL12, C18orf54, PPP5C, SP4, DEPP1, PAN3, TSHZ2, FBXL8, DCUN1D5, DSCAM, ANGPTL6, RASGEF1A, LSM1, ZNF714, KICS2, TRIM3, SRCIN1, ANKS1A, ZNF30,
TUBGCP4, MAP3K11, BLZF1, HSD17B1, HIKESHI, MAGED2, LCMT2, TP53INP2, EWSR1, TSFM, RAD23B, MAN2A2, STARD7, GLUL, PPP3CB, TNFAIP3, TNS2, CHST10, TAS2R38, COL21A1, CYB5R1, EBF1, SYNGAP1, RASGRF2, SLC25A28,
STARD6, ARMC7, APLP1, CD99L2, HSPA1A, CNOT9, PALM2AKAP2, USP7, HCCS, DDX55, MRPL43, KPNA6, NUMA1, CMAS, GNL3, POC1B, SAMD3, DEDD, OR4D11, NUDCD2, PABPC1, CBX8, SEZ6L2, ZSCAN9, ZNF512,
SPG21, CATSPERD, CIPC, NLRC5, ETV4, SCYL3, METTL9, ENOX1, P3H4, CORO1B, RPL15, DND1, COQ8A, CHML, LIPT1, SLC15A4, ARMC6, CYP3A5, C6orf52, USP42, FDXR, SPAAR, PAPOLG, ADAP2, MRPS22,
CACNA2D4, TXLNA, NIBAN3, FUT3, UBE2G2, MTFP1, RANGRF, CAMLG, CLYBL, LEO1, USP24, WWTR1, PPM1G, MYOM3, HTRA2, PPP1CA, SEC14L5, XRCC3, A2M, FAM168B, RBMX, HDAC7, TBXAS1, MND1, ITGA9,
CHPF2, RELL1, COG6, DOCK6, MOXD1, ZNF225, ARPC4, MYOZ1, BRD1, SPATA45, STAMBP, BEND6, DDX60L, LNX1, IGBP1, LIN37, HINT2, PIH1D1, LMO7, GMEB2, SLC35A5, GANC, SFXN2, ZGPAT, NOP58,
CDIPT, COMMD9, SLC16A4, ABCF1, TYMP, TMEM87A, B4GALT3, ZNF138, CPNE1, UBXN2B, CSRNP2, HIPK1, SLC12A8, PMM2, UGT2A3, KMT2A, GOLGA5, ART4, EFCAB10, MSH6, DLG5, LDLRAP1, NPC1L1, CEP104, SLC27A4,
INO80B, MORN5, SAFB2, ACVR1C, MOGAT1, PXN, PITPNA, UROD, HPS4, IRAG1, TDRD3, SYBU, TPI1, CDT1, EXD3, ABI3BP, BRI3BP, RPRD2, TRAF3IP3, TGIF2, CELSR3, PXDN, CTNNAL1, MOCS3, MIEN1,
GNA11, MARK4, DZANK1, NR1H3, ZNF503, CHD4, ELFN2, KANK1, GEMIN8, NICOL1, SAMD8, RAB43, RPS27A, SOD3, WASHC4, RBM4, IQCN, MANBAL, DCSTAMP, UBFD1, EIF1AD, CELF4, CEP57, RNF123, KCNAB2,
LYG1, TRPM7, ZNF229, SEC63, CACNA1A, TYRP1, SLC24A1, ZNFX1, SLC2A4RG, GTF2A1L, KCNQ2, SLC22A14, SYNGR4, PARK7, NDUFB4, DOCK4, SOCS3, MYO3B, PRCC, NT5C, CILK1, SLX4IP, MRPS35, LMCD1, MYORG,
CBR3, HNRNPF, GFOD2, C12orf43, PRKAR2B, CASP9, WRAP53, TOR4A, CYRIA, CLINT1, STARD3NL, SHARPIN, FUCA2, LSM11, SLC43A3, MED28, DBF4, ZNF334, FLOT1, DERPC, PCDHA13, MAP4K5, LSM5, CISD2, AGAP4,
TUBB4B, HIBADH, RIMKLB, TBC1D15, PLAA, B3GALT1, SNRPB, TLE1, WASF1, SOSTDC1, HSF2BP, C19orf53, SYNJ2, DNAJC9, HIRIP3, KNSTRN, NOP56, PPP1R14B, GCSAM, TMEM70, MED29, MDFIC, CHKA, HELB, ERP29,
UBA2, FBXO43, MAP7D1, E2F5, TEX52, FLII, PHTF2, SMG9, VPS54, TRAJ9, TRAPPC8, TSPO2, FREM1, RPL28, CD320, RALB, STK32A, MYL6, GSK3B, PRR11, NEK5, BLID, SLC35F2, NCKIPSD, CAPRIN2,
APOBEC3G, IK, CD58, NCOA7, OXR1, BUB1B, CFAP298, TMC6, LYPD5, DPY19L1, FRRS1, ARID4A, REPS1, SPATA17, CHMP1B, NELFE, H2AC21, GNPTAB, PIGX, KIRREL3, GNB1, PRPF40B, RNASEK-C17orf49, SLC4A2, SYNPO,
MYB, PI4KB, LCOR, HNRNPL, TEDDM1, DCUN1D2, LY6K, THSD1, ZHX3, SDCBP, NUP62, EIF4A1, FNIP2, SORD, ZBTB35, RBM43, EPHB3, NUP50, CREBBP, PLA2G4E, NFE2L3, ZFYVE26, UCK1, ANTKMT, HTR7,
TFPI, FAM114A1, TBC1D4, MICU2, RAD23A, SMPD4, RGS5, CFLAR, HNRNPR, ABHD4, SRP54, PIKFYVE, RGS4, FGF18, PAFAH2, NOC3L, PSMD8, HGD, NECAP2, USP49, ADIPOR2, SASH3, HPRT1, RABGAP1, MYO1D,
MZT1, SLC25A24, CTNND1, SNX22, GTF3A, DCUN1D1, LACTB2, LOC112694756, TPM3, ARPP19, ARRB1, FPGT, TM9SF4, PIGQ, ELMOD3, ZNF609, ZFP1, RBKS, SIGLEC6, SGSM3, NUDCD3, GPR87, GPD1, SEC24C, CASD1,
APOE, RPS3A, STAM2, PHYKPL, UPP1, EPPIN, ATL2, ESM1, CDC7, RASL10A, PPP1R10, ARFRP1, TAF1B, NR2C1, TMEM100, SH3RF3, SPHK1, CARMIL1, FZD4, ZBTB20, API5, CLASP1, CATSPER2, USP34, IZUMO4,
RHBDD1, ZMYM5, BMPR2, MRPS2, PEX16, FHIP2A, GPR137, ZNF564, AKR1E2, RANBP6, IFFO2, RRP36, CARS2, TRAJ4, C18orf32, GOPC, OR5A1, RGS17, TMEM175, ZNF428, SMARCAD1, KANSL3, SNAPC2, FAM219B, NPFF,
SLC25A39, CLASP2, TNFRSF10B, NASP, LAMA5, STYK1, ADGRL3, SCD5, EPS15L1, BCL9L, PIGO, PSENEN, GATAD2A, ZNF92, DBI, RGS10, COX6A1, CDK13, GATAD2B, SOCS1, BLTP2, GOLGB1, TENM4, CDK10, DSC2,
ZBED2, ANKRD54, HHEX, TMA16, POP1, NUTF2, SMS, C5orf22, RAB17, RARA, SYDE2, COL9A3, GTF2F1, RPUSD3, SOHLH2, PEX12, MTA1, TSLIG3C, AMD1, ZNF646, IRF1, GABPB2, FAM111B, EXOSC4, SMYD2,
KLHL22, PTPRH, RFXANK, SIRPB1, STUB1, LOXL2, SPCS2, AHNAK, SPINK1, SPZ1, RBL2, CLDN1, USPL1, RALGPS2, HNRNPU, WWC2, GNL3L, AIDA, AGPAT4, H4C1, IRGQ, FAM221B, TACC1, CBX7, DPP6,
TTLL13, PHF19, CPAMD8, ADPRHL1, S100A2, HSPH1, GAB3, RPL6, SYNPO2, SIX2, LIAT1, HES6, FAM168A, LMNB2, LRR1, OR4D2, GALNT9, NPEPPS, HAUS8, KRABD3, CLSTN1, GSK3A, NAA16, LCA5, ELP1,
TNFAIP8, DOHH, CAMK2N1, ERGIC3, ZSWIM3, INTS8, COG3, TAGLN, YIPF4, PARVA, CYLD, TRAPPC2L, AHCYL2, PARN, TBL1XR1, IFIT3, ERCC8, NCSTN, WDFY3, ATP6V0E1, TLCD4-RWDD3, HMGN1, PLAG1, ZNF500, PFKM,
PLEK2, INO80D, GEMIN5, SLC23A3, DNAAF9, TRPS1, SOX9, SLC25A4, AGO4, RBM14, UBE2V2, NAT14, CCAR1, PRB3, SMIM9, CNST, FNDC11, PFKL, KIF3A, ILF3, ABCA2, SLC16A1, TRIM13, DEPDC1, TTPAL,
RPS2, ALDH3A2, ADRA2A, SF3B3, UPF3B, BCDIN3D, STK3, PCDH15, LEF1, FKBP10, TRIP12, HERC2, SPIB, POLR2K, CLDND1, HNRNPH3, ETV6, PLXNB2, DIPK1A, CPEB1, TUBA1B, PI4KA, SRA1, ZBBX, STXBP5,
IFT46, GUCA1C, CPD, TMEM212, PACSIN3, SLC17A7, MTA3, APPBP2, IRF2BPL, GALNT13, ISOC1, FN1, CDC25A, IKBKG, ARPC4-TTLL3, ZFAND2B, CALR, OR7A5, PILRB, PICK1, MRGPRX1, OMD, LHFPL6, GRHL3, PDCL3,
ZNF282, IFI27L1, PHPT1, DENND5B, AKAP7, PCLAF, BCKDHA, ZC3H8, PCCA, CDC42SE2, C2orf68, S100PBP, TGFA, OSBPL1A, SUN5, ZNF268, ZBTB4, UNG, IL23A, KCNG3, ZEB2, ZDHHC9, FOXS1, FGFBP2, PIGF,
IREB2, VAPB, SMCR8, PLCD1, STX18, ZNF575, CLTB, CETN2, ERRFI1, CHCHD6, MIMS1, BOC, KRTAP9-9, CLDN4, TGFBR2, PFKP, C5orf15, ZSWIM6, IGSF9B, LMO4, RHEB, ST20, ZSCAN29, GRIN1, PROCR,
CPLANE1, NDUFB1, SLC3A1, METTL15, SH3BP5, TRPV2, GUF1, BCR, CNOT1, HOXD10, OCA2, NMD3, IGLV6-57, LRRC23, RTP2, TIGD1, NUTM1, ARIH2, HEMGN, DNAJC10, PIK3IP1, ABLIM1, THRB, FUOM, VCPKMT,
ARHGEF38, CBX5, TBC1D2B, TSPAN32, AKIP1, RNASE2, NCDN, OSBPL6, LTO1, ICE1, RAG1, ENAH, REEP1, ZNF783, EXOC5, DAXX, DHX16, UBR4, IL5, STIL, RBM22, MXRA7, PTPN9, ABCA4, USP17L18,
PNPLA7, OR9A4, ZNF234, TRAPPC14, ELF1, SENP1, PLS3, NCOA2, SNTA1, FBXO36, PLEKHA7, FAM110B, ATP2C2, SLC16A3, TRAJ38, KRT86, SEC61B, SPATA2L, KLC2, PDZD9, BAG4, PSCA, SMCHD1, ITGA8, TOP1,
GTF2H3, WWP1, NDUFAF1, TMEM217, SMIM43, IRX2, ING3, STT3B, ANKLE2, TTC5, WDR12, STRN3, DDX49, CPA5, BEST3, MORN1, MTFR2, KCNJ16, SNRPA1, KLHL26, CHD1, NTF4, GRIA1, CNTFR, NSMF,
RABEP1, LINGO1, OIT3, HEATR5A, WDR26, BBS9, ZNF722, EIF2A, ESPN, CPN2, USP33, PER3, EFR3A, CENPF, BTG1, SORBS2, ATG3, TBC1D9B, ELK3, ZNF708, IRX2-DT, CTCF, RDH10, PAK3, SRD5A1,
FRMPD1, ECE2, CWC27, RBM18, MYO1H, DCAKD, SRP68, ANKRD44, PCDHGA11, ZNF20, ATP5PD, NAA30, CUL4B, YIPF6, LSAMP, THSD4, COX7C, PKP2, TENM3, RPS6, C11orf71, FAM153B, SAMD14, CHIA, ARHGEF1,
NOP16, TSR3, CPSF1, UBE2A, S100A1, ARMC3, NEU4, GRM2, SIGLEC12, MAGI2, SH3GL3, TERF2IP, DLEU7, ACTR5, KCNH7, COMMD10, CDC37L1, SPMIP6, CALB1, ZNF689, IDH3B, PTGR1, NDUFC2, SNRPF, JAK1,
ZNF573, MYEF2, KLHDC9, SECISBP2, SNRPE, VAV3, ZDHHC5, PIP4P2, ANKRD62, EXOSC3, PAOX, SPINK9, ATOSA, TBC1D17, TOPORS, PEX2, SH3BP4, ZNF621, LASP1, GDPD4, PRH1, NIBAN1, NAT9, MAD2L1BP, TRAJ32,
KCNIP3, GRAMD1C, COL6A5, KLHL28, BLOC1S1, MED18, APRT, ERC1, EHHADH, MELK, CELSR2, PTPRK, ADGRL2, ZNF566, WASHC2A, SAP30BP, TRBV29-1, STXBP2, PLCXD2, DDC, DHX33, CTSH, PEX5L, STAB2, EMSY,
OTUD5, PPP1R42, CLN6, TSN, TEDC2, ITGA2, RAB4B, PGAP3, MRPS7, RNASE12, UBE2Q1, MMP11, PUF60, NHLRC3, CTSA, MYO1C, RETREG2, ADSS2, CERS5, CRTC3, CNGB1, TNRC18, LMBRD2, TMEM167B, MPI,
ORC2, SLC6A9, WDR33, ZBTB45, SLC26A5, RHOA, CFAP221, MDH2, RAC1, OSBPL7, ART3, SOD1, SCAF11, MMP2, SLTM, ADCK5, OAF, UTP11, DENND2D, JTB, BORCS7-ASMT, DERL2, MPLKIP, LAYN, CR1L,
LRRC59, ENY2, ELMO1, PXMP2, AHR, LMAN1, METTL2B, FBXW5, ADAMTS6, SKIC8, CDKL5, DYNC1I1, PCSK2, PLXND1, MICALL1, PSG8, CXCL3, P4HTM, ZNF875, COL1A2, HOXA10, GZMK, RDH12, INSIG1, CIAO2A,
FYN, NOPCHAP1, TRAV39, EFCAB8, B4GALNT1, UROC1, C1QTNF2, ERAP1, UQCC3, IL38, IGKV2D-40, MBNL1, ETF1, ANKRD6, ZNF319, NEK6, ABHD8, REST, BOD1L1, SLC12A6, LRIG1, UBC, SMIM10L1, FKBP15, AGK,
KHK, F3, RABL2A, MAT2A, ZC3H10, PTPN14, ITGA2B, RERG, PUM2, PARD3, SLC8A2, MPDZ, ARHGDIA, GLI1, EVA1A, RCN2, SAE1, INHBE, MMS22L, FARP1, TBC1D24, ROCK2, MTERF4, CNOT2, POLR3A,
PHLDB1, POC5, CNOT7, RIC1, FLYWCH1, NDRG2, PCDHA11, ANAPC10, TOB2, ELOA, GON7, PISD, SOD2, ANTXR2, CDCA4, CFAP97D2, UST, NUS1, PTGES3, LSM4, ZBTB44, FSTL1, SCAP, GLOD4, ADAR,
KRTAP19-3, ANXA5, ZNF142, DNAJB11, AQR, B4GALT2, GPS2, CD70, SMYD5, EHD3, P2RY1, RECQL5, RABEP2, FEM1A, KRT18, SLC2A11, PRCD, NPAS3, ARHGEF11, HEXD, GGPS1, EFHB, SYDE1, EXOSC8, APH1A,
NUDT18, ANKRD36, ABCF3, ZNF644, ZFPL1, CCNB1, SNX30, ITPRIPL2, MTHFR, UBR2, TARBP2, PEBP1, SULF1, NRXN1, PDCD5, WDR62, XRCC6, MEMO1, ALB, CCDC40, ZDHHC21, RNF2, RHEX, NSUN6, TSC22D2,
LSG1, TANGO2, ZNF775, BANP, PTBP2, LRRC8B, KRT26, RNLS, OIP5, C14orf132, RPGRIP1, CNRIP1, AJUBA, SYAP1, RSRC2, ATP5F1EP2, EXOC6, TRPC3, GTF2A2, SIX5, NIPA2, RUSC2, DCLK2, PLS1, ALDH1A2,
TNS3, OAT, SBK1, DMGDH, E2F7, SP7, ZNF326, SEL1L3, ARRDC2, HSPA2, H2BC9, SMIM5, R3HDM4, GMFB, SIGIRR, RAC2, CPNE3, MCRIP1, MRPS11, AKT3, RABGAP1L, AKR1D1, CDHR2, CEP57L1, MYC,
DNAJC22, SUOX, KLHL17, CNOT12, TRIM23, PTPN21, CRIM1, ADCY7, LEPROT, GLUD1, PALS1, GSDME, CEBPB, TENM2, MED4, ZNF221, R3HCC1, SWI5, CASP10, RP9, NUBP2, RBM34, GALK2, TGS1, NME3,
FAM174A, RAB40B, FBLIM1, TMED6, AUNIP, SOX30, ARPC5, MAF1, OXLD1, PALS2, NR2F6, RPL13A, NDUFAF2, ZMIZ1, CTDSPL, PLAAT3, CNTRL, MORN3, PPARGC1B, MCMDC2, CACNA2D1, STK38L, ZBTB12, TTLL9, GPNMB,
ALG11, PECAM1, MRPS31, MYL5, POLG2, FRAT1, MORC3, CLDN6, PIMREG, PPP2R2B, KLF11, IFT70B, AZIN2, DENND2B, UTRN, SPX, GRAMD2B, GAPDHS, COBLL1, SAR1B, KLHL36, PP2D1, MFSD8, WDR4, TDP1,
NRAP, SYVN1, GNG13, ZMPSTE24, TMEM126B, HDHD2, ZCCHC4, TFAP2C, EXOSC1, GOLM2, GPX4, SCGB2B2, SCAND3, RUBCNL, HCLS1, BICD2, PRKCH, ATP11A, CHD2, TSGA10, ZNF346, DEPDC5, ELMO2, AP1G1, AOX1,
GPAT3, FAM3A, ALG9, EFNA4, PSMA4, ANP32B, ARHGEF25, CCDC78, FGD3, MKI67, VPS26A, H2BC13, SAP18, CRIP2, MFSD2B, LRG1, GKAP1, ZNF581, TUSC2, TUBA1C, TRPM6, FOXP2, MRPL53, NFIA, CORO6,
IGFBP6, CDH18, ABCC3, RALGAPA1, TIGD3, DUSP3, UBR3, POR, FUS, C2orf42, RND3, GAS2, ATG2B, CRLF3, SBF2, ARHGEF7, TRUB2, TRIM74, PEX19, NNT, HOXA13, YIF1A, DNAAF19, ADGRA3, TP53I13,
ATP5MF, NUDT6, CCNJL, TRIR, RPS13, GCNT2, ZFPM2, PRKAR1B, HADHB, VPS41, DBP, ZFYVE19, TUT1, MAF, INHA, ECE1, SEC61A1, TBC1D10B, ABCC10, ZNF133, NFIC, SLC2A8, RFC1, NALF1, DHX29,
PNKP, RAB3A, PSMB7, MYCBP2, BSG, SFXN4, COG8, TSPAN7, TAP2, SLC10A1, ELK1, HYOU1, ZNF324, TMEM59L, OTUD1, SETD5, YIPF3, BHLHA15, P4HB, OGFOD1, LIPM, ZNF670-ZNF695, MUC3A, SPATA31F1, TMEM117,
TCF4, TAF4B, RUFY2, ZNF557, IRF3, ZNF81, ANGPT1, CD96, ZNF462, FBXW4, HMGXB4, SETD9, CD81, MAMDC4, TUBB, TPH2, SERPINA12, EIF2AK3, MTHFD2, CDKN1B, MFAP3L, PET117, NDUFAF5, IMPA2, CTC1,
STAG3, STARD4, SORCS3, MBD2, CAPS, METTL21A, SLC23A2, MED17, SPATA31G1, POLR2H, AMN, CST9, AMZ2, EML1, FBXL3, ZSWIM9, MEX3A, EIF2S3B, TCIRG1, SMPD2, NCLN, LACTB, DNAJC1, PLEKHF2, FAM89A,
SNAP23, NOTCH1, TCEANC, KLHL41, USP13, STC1, PNP, GRHL2, SH2D3C, SH3BGRL3, ARAP1, SDHD, ELMOD2, EIF2B2, SRRM1, CNTN2, OSBPL2, NUBPL, MRPL18, EMB, RAB5A, CSNK1A1, ZNF704, UCP2, CAPN2,
NUP155, HK1, PRPF4, METRNL, NBN, MAP3K9, AHCYL1, TPD52L2, CD160, TBC1D7, ZNF750, TXN, RIN2, GADD45GIP1, BTBD2, CCRL2, PANK3, KLRG1, TMEM272, FKSG49, CCDC169, DNAJA2, DNAJC17, NRDE2, LRRC45,
NXPE1, ECT2L, TMX1, SCOC, PHF10, VXN, ARID3B, IP6K2, SNX19, MAGT1, DNAJC25-GNG10, NCALD, UBE4A, H2AZ2, ZNF212, RPL21, MSH4, CLEC16A, MLH3, POLR3B, UNC13B, PROSER1, KCNN2, USP54, TGIF2-RAB5IF,
CHST13, RAD9B, TACC2, SIPA1L1, DIDO1, DCPS, ZNF786, CDK2AP2, MS4A1, PPP6R3, ABHD14A-ACY1, TSPAN4, VAMP4, NPC2, EARS2, NDFIP1, TAOK3, SLC39A9, ARHGEF16, NAALADL2, TYW5, BRK1, DGKE, USP44, NIT1,
ATG4D, NDUFV3, SORT1, TUB, CCL15-CCL14, CLCF1, TFDP2, KIAA0513, PALB2, MTFR1, ZNF789, ZNF8, CEP170B, CSF2RA, CXXC1, BROX, SCYL2, EFCAB7, KLF7, LPCAT3, PJA2, UBE2B, UBE2S, KIDINS220, ACBD4,
ZP1, CRK, PRLR, TOLLIP, C5orf47, GPX5, TSTD2, PAEP, BTBD1, PCED1B, PCGF3, MRPL34, CELF1, ITIH1, MON1B, MYL6B, TAF12, RASA2, GPAT4, CYP4V2, NFKBIZ, FZR1, FOXD4L4, CHM, IFIH1,
LYZ, FAM3C, UMPS, LRP5, TMEM50B, LRMDA, PITPNB, ADARB1, GART, MPHOSPH10, EIF4H, ARFGEF1, CISD1, C22orf46P, TNFSF14, KLC3, NR6A1, UBE3D, CCDC102B, SLC26A7, BACH1, TTI1, GPR21, UBE2N, NUMBL,
SF3B4, CD22, EI24, TESC, GARS1, ZNF787, MRTFB, PLEKHM1, ZNF101, AFP, CDC34, ASB4, HOXB3, OR4K1, VPS36, TSLIG3A, KIF17, CCDC28A, RAB31, LAMA3, ZNF608, TOM1, STX2, ZMYND19, CACNA1S,
SESTD1, MRPL15, COCH, SGCA, NME8, NOP10, MCM9, ZNF367, FIRRM, DNAAF4, ZBED11, ST7, NIPBL, IGKV1-12, VPS53, RAD17, KCNMA1, SLC26A1, ARHGAP28, ANXA9, TSHZ1, JADE3, SEPTIN9, ZNF195, CHTF18,
VWC2L, TXNL4A, BBS5, CCDC85C, PRELID1, HEATR5B, CCDC9, VWA7, ACOX1, DTX2, TM2D1, ANKRD42, MTTP, HHAT, PPT1, CYP2E1, ADAP1, RPL27, C5orf24, ALDH1L2, AP3M1, ERLIN1, CSNK1G1, PPP4R3B, ANAPC15,
PTPN2, ADGRL1, SCLT1, RAD21L1, TCEANC2, MRPS18B, NUDC, SH2B2, TEAD3, C11orf65, AAK1, PPFIBP1, CEP44, SHCBP1, TNIP2, CBLL1, KIF20A, STK40, RRP8, PCYT2, OXA1L, PSAP, NR2C2, UHRF2, RBM42,
CIAO3, IGSF23, SERINC3, PANX1, NRP1, SLC25A46, EIF3E, PPEF1, TBCCD1, GBP3, ADAMTS20, C19orf44, P4HA1, MRPL20, ANKRD36B, NTNG2, IKZF4, SRSF11, SPMIP3, SEC14L1, COQ2, SLC25A6, PSMB2, SIGMAR1, C6orf62,
UPF1, KCTD20, EID3, TRAJ17, ARMC10, KLF2, KIN, GHDC, IQSEC1, TIAM1, EDC3, SLC39A3, NDST1, HNRNPM, NRN1L, NIBAN2, CMC4, DBNL, ENC1, EPHB6, BBS7, HAS3, SASH1, PPARA, SCPEP1,
TAF11L14, ZNF25, BOLA1, NECAB1, TM9SF1, SMAD2, MRPS6, ARFGEF3, DENND1A, HOXC6, EPHB4, ADPGK, ANXA2, PSME2, ESS2, PLIN3, PPM1B, PRICKLE1, CIT, ESRRA, CLUH, BBOF1, QTRT2, EHD4, GTPBP10,
PRKCD, H1-4, ZNF610, GPAA1, BTG4, FAM216A, NELL2, SAXO6, KCTD2, IRX3, SMIM24, DRAM2, ZFP41, KCNH3, RGS19, STYXL2, CKAP2L, KRAS, M1AP, PCGF6, ZNF165, CHGB, TBC1D19, HERC4, PDE8A,
UTP4, SVOP, DEUP1, XRRA1, MACIR, MATCAP1, RPS25, RGS3, WDR27, SEMA3C, ELP3, NRAS, TWF1, DDX3X, PSMD4, PHGDH, RNF103, RFPL3, ERFL, REL, KREMEN2, DCP1B, ITPK1, CCDC77, DLD,
ACTR3, PHLDA3, CDC42SE1, EIF3I, IL17D, ZNF497, OTUD3, LRCH1, TMEM187, VWA5B2, TMEM52, CELF6, MAML3, TNFSF13, VEPH1, XRN2, ESYT1, ZBTB41, PCGF1, BSCL2, GGA3, WFDC3, ACSBG2, CLEC10A, RBSN,
ABCA12, PHB2, THPO, VPS35L, KMT2C, CASC3, ANKRD16, ZNF280D, LIN7C, INCA1, BLNK, CFL1, SPDYE2B, TASOR, DGLUCY, OR10V1, LBHD1, METTL2A, STING1, CCDC150, SDR16C5, ZNF362, STAT1, RCN1, FTMT,
EXTL3, SYS1-DBNDD2, MGAT5B, APBB3, ARFGAP1, PIGN, RDH13, ATP6V1D, TENT4B, ITIH4, SF3B6, CPSF2, ODAD2, PLCD4, ZNF74, MAP2K4, CDC42EP3, RNF214, NTAN1, PRDM10, PPP1R12B, NPHP3, SIAH1, TRIP6, MRPL51,
TRAF3IP2, UPK1A, KANTR, TMCO4, CACNB1, TMEM132A, STEAP1B, CNTLN, SARNP, DNAI4, RFK, GGT7, POLR1A, FOXF2, TET3, GIT2, DPH1, VSIG10L, BCL2L2, SLC6A3, HOATZ, GNG10, TICRR, SUGT1, RILPL1,
EIF1, GNLY, PXT1, CYP2C18, MYO19, LMTK3, RFWD3, MRNIP, MYDGF, ANO2, SYTL1, NPRL2, TUBD1, SLC67A2, CSRP1, FKSG54, PRKAR2A, NFYC, THOC2, TMEM69, SPATA32, RGS12, CIRBP, WLS, MKRN1,
RALY, DCBLD2, DDX50, SMIM15, ZBTB14, ANPEP, EEF1D, RGL1, ZKSCAN1, CCDC146, SZRD1, WDR75, POLR3D, PRDX3, HAUS4, KIAA0753, EZR, MINK1, GPRIN1, ERICH3, ZNF48, CDKN3, COQ3, DNPEP, THAP9,
BZW2, ARID1B, SLC9A1, OSTM1, ZNF33B, IL18R1, CLIC4, EXOSC7, LRRC1, CUL9, FAM220A, SNRNP200, TSEN34, PTRHD1, CCDC171, SPHK2, EPHB2, C2orf81, ALG14, TOMM7, MATN2, CT45A1, SLC35D4, MYH2, BBC3,
COX10, BAK1, RGS9BP, NUTM2B, TCF7L2, CRIPAK, ADGRF5, PTPRA, NAB1, SPINK2, TMEM168, EMILIN2, RFTN1, SMC3, FCRL1, ENTR1, CYB561D2, POLR1B, AVIL, MNT, PPP2R5A, ODC1, GBE1, PARP8, ATAT1,
CLDN20, NPTX1, GDPGP1, INTS2, EFCAB6, FAM20B, GAB1, LDB1, ZSCAN12, SRP72, IGLV4-60, AIMP1, RILP, ACP3, FH, UNC93B1, EPC2, PPP1R8, EHMT2, WWP2, TASOR2, ARF4, KASH5, GEMIN2, RGS20,
ERH, HTATIP2, VASH2, ATPAF2, ELOF1, RSAD1, GSTO1, SNX9, CRTC2, FSAF1, PIK3CB, INTS4, TUBB6, DHX58, ZNF768, REX1BD, SLFNL1, GLMN, LRRC40, ZFP64, C1orf122, NCK2, TNNI3K, TMEM114, QTRT1,
INTS11, CCDC107, CELA3A, ENDOV, USP11, CEP131, IL7, USP12, SLC38A9, HDAC10, CFAP43, SC5D, PARP4, NUTM2G, MICU3, UTP15, GET4, IGSF3, CAV1, PGAP2, GPR35, ERGIC1, MLST8, LRRTM2, ZHX2,
RBL1, MBP, DBN1, ACTB, ZBTB47, CLCN4, ZNF496, ZNF652, AP1S1, TRAJ18, SMG7, TMEM35B, PSMD13, IRF2BP1, USP15, STMP1, RAB3GAP2, KNTC1, VAT1, ISG15, CRISPLD1, NBEAL2, B3GNT2, SUPT4H1, PPCS,
MAP4K3, NFYB, OOSP4B, C2orf15, PLEKHA6, GRPEL1, PITX1, DPH6, UTP20, ANAPC5, TMEM11, MAIP1, SYN3, FOXH1, RPL5, CDC37, DYNLL2, DCAF12, MAP3K7, AIG1, UGCG, CARD19, TMEM267, AAMP, TUBGCP2,
DPM3, RBFOX1, GNPDA1, MAP3K1, NAGLU, ZNF335, JPH4, PINK1, MGAT4A, HYI, ACLY, DOCK5, AAR2, TIGD4, DPYSL3, BRF1, TRIM8, RWDD2B, TMEM218, PPL, ERCC3, ECSIT, CPED1, B3GALT6, TMEM242,
KDM2A, ATP5ME, IQCJ-SCHIP1, WHAMM, USP53, INTS13, TP53, IRAK1, SETD1B, NCAPG2, SPARC, RPL18, ZNF398, AKT1, PHC2, NUPR1, SHLD2, SIRPG, BDP1, TNNC2, TMEM140, TMEM134, CATSPERT, DCUN1D3, ATP6V1G1,
LONRF1, TCAP, SLC25A36, CCDC152, MRI1, COPB1, SLC35A3, FAAP20, CEP78, FKTN, COPG2, KLHL18, IGHV3-23, BAZ2A, TMF1, DGCR8, FUBP3, PRR14L, URI1, OR52D1, CA10, ACSL6, TNRC6B, SIVA1, ZNRF3,
KHDRBS3, OTUB1, LRBA, EBF4, STMND1, ZNF3, IAH1, HAGH, AVEN, TBC1D23, MIER1, SEC62, BRD8, MVK, ERCC1, NDUFA8, MGST2, NXT2, AMMECR1L, VPS37C, LRRIQ1, ZKSCAN5, PASK, CCDC82, AP2A1,
PATZ1, UPF3A, ZNF524, PALM3, CEMIP2, PMS1, ITGB1, NEK8, CFB, PDCD1LG2, TMEM141, GLB1L, BKGD, GMPS, BRPF3, SLC45A4, CLIC1, ZFAT, RBM10, MRPS27, RPL36A, DNMT3B, PLK4, AP3B1, PPP1R35,
ZNF669, SREK1, CAPZA1, DEDD2, MSX1, APAF1, ZBTB49, POPDC1, SLC46A3, ORAI3, CNR1, CMC1, TXNL4B, ZNF671, CYBC1, MYPN, RBFA, CDK8, CDC27, TIPARP, MTERF3, TRPC4AP, NARS1, MRPL4, TTC39A,
GJC1, ZSCAN30, RCHY1, SPEF1, CSNK1G2, SLX4, CEACAM1, CRYBG1, CSF1, LPCAT1, SACK1C, VPS37A, JCAD, NINL, KRTAP19-5, STKLD1, TYMS, KLHL5, ZNF827, CABP1, RAB18, METTL23, ASAP1, PUS7L, ZNF592,
ANGPTL8, NDUFAB1, TTC1, PRR12, MGAM, NFATC1, PPARGC1A, ZNF267, REV3L, GPR18, FAM171B, TERT, NLRP1, DNAJB2, NDUFAF7, TLR4, C19orf12, MRC2, MAGI1, PRMT1, H2AC18, PAMR1, INAFM2, GCH1, TMEM154,
PUS1, AGO1, BORCS8, ABT1, KDM4B, CPT1A, SLC18B1, POLR1D, TRAPPC9, FCGR2A, ZRANB2, CTBP1, CDCA2, HECW1, AFF3, TIMMDC1, KCNMB4, FUNDC1, STAR, JADE1, NOCT, SNRNP48, DNAJC14, TTC7A, RAB8A,
EIF3F, SPAG17, PRDM2, SACK1H, ANLN, P3H3, HAUS2, TM6SF1, MIER3, SEPHS1, IL23R, TEX22, XBP1, IL7R, BACH2, PPP1R3E, SCP2, MED30, CCDC57, TEC, SLC9A9, SPATA4, AMPD3, TMEM60, UBXN7
